microRNA set: Piceatannol
Species: Homo sapiens
Database: miEAA, SM2miR mature

microRNAs (1):
hsa-miR-183-5p
